# Cytochrome P450 family 5 (CYP5)

Organism: Homo sapiens
Source: HGNC gene groups

Members (1):
- TBXAS1 (thromboxane A synthase 1)

Identifier: HGNC group 1004
Parent terms: subgroup of Cytochrome P450s (CYP)
